# cellular homeostasis

Organism: Mus musculus
Source: Gene Ontology annotations
Aspect: biological process
Further genes annotated only to more specific terms: 735
Evidence codes: IDA direct assay; IEA electronic annotation; IMP mutant phenotype; ISO sequence orthology; ISS sequence or structural similarity; TAS traceable author statement

Any process involved in the maintenance of an internal steady state at the level of the cell.

Genes annotated directly (16):
- Rhot2 (ras homolog family member T2): involved in, ISS; IEA; ISO
- Nfe2l1 (nuclear factor, erythroid derived 2,-like 1): acts upstream of or within, IMP PMID:29400713 | involved in, IEA
- Txn1 (thioredoxin 1): involved in, IEA
- Abcg2 (ATP binding cassette subfamily G member 2 (Junior blood group)): acts upstream of or within, IMP (occurs in epithelial cell) PMID:20538997
- Trim32 (tripartite motif-containing 32): involved in, IEA
- Aqp1 (aquaporin 1): involved in, ISS; IEA; ISO
- Rhot1 (ras homolog family member T1): involved in, ISS; ISO
- Il2rg (interleukin 2 receptor, gamma chain): involved in, IEA; ISO
- Il7 (interleukin 7): acts upstream of or within, ISO
- Nfe2l2 (nuclear factor, erythroid derived 2, like 2): involved in, IEA
- Tns2 (tensin 2): acts upstream of or within, IMP PMID:10823724
- Ccr2 (C-C motif chemokine receptor 2): involved in, IDA PMID:18832716
- Serpinb1a (serine (or cysteine) peptidase inhibitor, clade B, member 1a): involved in, IDA PMID:21683252
- Il7r (interleukin 7 receptor): acts upstream of or within, ISO | involved in, IEA; ISO
- Muc17 (mucin 17, cell surface associated): involved in, TAS PMID:17990980
- Fbxo4 (F-box protein 4): acts upstream of or within, IMP PMID:21911473

Identifier: GO:0019725
Parent terms: is a homeostatic process
Child terms with annotated genes: cell volume homeostasis (34); ubiquitin recycling (10); cell redox homeostasis (37); muscle cell cellular homeostasis (21); intracellular chemical homeostasis (647); neuron cellular homeostasis (68)
